Organism: Gallus gallus
Source: Gene Ontology annotations
Aspect: cellular component
Evidence codes: IBA biological aspect of ancestor; IEA electronic annotation

Genes annotated directly (2):
- DROSHA (drosha ribonuclease III): part of, IBA; IEA
- DGCR8: part of, IEA; IBA

GO term: microprocessor complex
A protein complex that binds to heme and to pri-miRNAs, and is required for the formation of a pre-microRNA (pre-miRNA), the initial step of microRNA (miRNA) biogenesis. The complex is composed of the double-stranded-RNA-specific RNase Drosha (also called RNASEN) and the RNA-binding protein DGCR8 (heme-free or heme-bound forms). Within the complex, DGCR8 function as a molecular anchor necessary for the recognition of pri-miRNA at dsRNA-ssRNA junction and directs RNASEN/Drosha to cleave the 3' and 5' strands of a stem-loop to release hairpin-shaped pre-miRNAs.
Identifier: GO:0070877
Parent terms: is a nuclear protein-containing complex; is a ribonuclease III complex
